Organism: Mus musculus
Source: Enrichr library Tabula Muris
Set type: marker genes of a cell type
Resource: https://tabula-muris.ds.czbiohub.org/

Genes (87):
- Abcb9 (ATP-binding cassette, sub-family B member 9)
- Arhgap9 (Rho GTPase activating protein 9)
- Atp2a3 (ATPase, Ca++ transporting, ubiquitous)
- Atp8a2 (ATPase, aminophospholipid transporter-like, class I, type 8A, member 2)
- Bcl11b (B cell leukemia/lymphoma 11B)
- Bcl2 (B cell leukemia/lymphoma 2)
- Ccdc136 (coiled-coil domain containing 136)
- Ccl5 (C-C motif chemokine ligand 5)
- Ccr2 (C-C motif chemokine receptor 2)
- Cd160 (CD160 antigen)
- Cd2 (CD2 antigen)
- Cd226 (CD226 antigen)
- Cd247 (CD247 antigen)
- Cd28 (CD28 antigen)
- Cd3d (CD3 antigen, delta polypeptide)
- Cd3e (CD3 antigen, epsilon polypeptide)
- Cd3g (CD3 antigen, gamma polypeptide)
- Cd4 (CD4 antigen)
- Cd40lg (CD40 ligand)
- Cd5 (CD5 antigen)
- Cd6 (CD6 antigen)
- Cd7 (CD7 antigen)
- Cd96 (CD96 antigen)
- Cst7 (cystatin F (leukocystatin))
- Ctsw (cathepsin W)
- Cxcr3 (C-X-C motif chemokine receptor 3)
- Cxcr6 (C-X-C motif chemokine receptor 6)
- Cytip (cytohesin 1 interacting protein)
- Dusp2 (dual specificity phosphatase 2)
- Epsti1 (epithelial stromal interaction 1)
- Evl (Ena-vasodilator stimulated phosphoprotein)
- Fgl2 (fibrinogen-like protein 2)
- Gata3 (GATA binding protein 3)
- Gimap7 (GTPase, IMAP family member 7)
- Gzmb (granzyme B)
- Hcst (hematopoietic cell signal transducer)
- Icos (inducible T cell co-stimulator)
- Ifng (interferon gamma)
- Il12rb2 (interleukin 12 receptor, beta 2)
- Il21r (interleukin 21 receptor)
- Il2rb (interleukin 2 receptor, beta chain)
- Inpp4b (inositol polyphosphate-4-phosphatase, type II)
- Itgal (integrin alpha L)
- Itgb2 (integrin beta 2)
- Itgb7 (integrin beta 7)
- Itk (IL2 inducible T cell kinase)
- Kbtbd11 (kelch repeat and BTB (POZ) domain containing 11)
- Lat (linker for activation of T cells)
- Lax1 (lymphocyte transmembrane adaptor 1)
- Lck (lck proto-oncogene, Src family tyrosine kinase)
- Ltb (lymphotoxin B)
- Mmp9 (matrix metallopeptidase 9)
- Myo1f (myosin IF)
- Nkg7 (natural killer cell group 7 sequence)
- Padi2 (peptidyl arginine deiminase, type II)
- Podnl1 (podocan-like 1)
- Pstpip1 (proline-serine-threonine phosphatase-interacting protein 1)
- Ptger4 (prostaglandin E receptor 4 (subtype EP4))
- Ptpn18 (protein tyrosine phosphatase, non-receptor type 18)
- Ptpn22 (protein tyrosine phosphatase, non-receptor type 22 (lymphoid))
- Ptpn7 (protein tyrosine phosphatase, non-receptor type 7)
- Ptprcap (protein tyrosine phosphatase receptor type C polypeptide-associated protein)
- Rasal3 (RAS protein activator like 3)
- Rasgrp1 (RAS guanyl releasing protein 1)
- Rgs1 (regulator of G-protein signaling 1)
- Rhof (ras homolog family member F (in filopodia))
- Rinl (Ras and Rab interactor-like)
- Runx3 (runt related transcription factor 3)
- Sla (src-like adaptor)
- Sh2d2a (SH2 domain containing 2A)
- Skap1 (src family associated phosphoprotein 1)
- Slamf7 (SLAM family member 7)
- Spn (sialophorin)
- Stat4 (signal transducer and activator of transcription 4)
- Sytl3 (synaptotagmin-like 3)
- Tbc1d10c (TBC1 domain family, member 10c)
- Tbx21 (T-box 21)
- Tesc (tescalcin)
- Tespa1 (thymocyte expressed, positive selection associated 1)
- Themis (thymocyte selection associated)
- Thy1 (thymus cell antigen 1, theta)
- Tmem154 (transmembrane protein 154)
- Tnfaip3 (tumor necrosis factor, alpha-induced protein 3)
- Tnfrsf18 (tumor necrosis factor receptor superfamily, member 18)
- Txk (TXK tyrosine kinase)
- Ubash3a (ubiquitin associated and SH3 domain containing, A)
- Xcl1 (chemokine (C motif) ligand 1)

Gene list: Natural Killer Cell Liver CL:0000623
